Organism: Homo sapiens
Source: miEAA, miRTarBase mature

microRNAs (45):
hsa-miR-135b-5p, hsa-miR-384, hsa-miR-6785-5p, hsa-miR-3689a-3p, hsa-miR-646, hsa-miR-887-5p, hsa-miR-3922-5p, hsa-miR-7975, hsa-miR-30b-3p, hsa-miR-6514-3p, hsa-miR-613, hsa-miR-3689b-3p, hsa-miR-6799-5p, hsa-miR-6811-3p, hsa-miR-203b-3p, hsa-miR-214-5p, hsa-miR-7977, hsa-miR-149-3p, hsa-miR-6847-3p, hsa-miR-7106-5p, hsa-miR-1-3p, hsa-miR-30c-2-3p, hsa-miR-5571-3p, hsa-miR-15b-3p, hsa-miR-383-3p,
hsa-miR-3913-5p, hsa-miR-548e-5p, hsa-miR-7158-3p, hsa-miR-6513-5p, hsa-miR-450a-1-3p, hsa-miR-3689c, hsa-miR-3685, hsa-miR-6780a-5p, hsa-miR-16-5p, hsa-miR-206, hsa-miR-4728-5p, hsa-miR-30c-1-3p, hsa-miR-4767, hsa-miR-6788-5p, hsa-miR-135a-5p, hsa-miR-6505-5p, hsa-miR-6883-5p, hsa-miR-6779-5p, hsa-miR-1273h-5p, hsa-miR-3122

microRNA set: TOX4
